liver cancer
Homo sapiens, PTMsigDB

Category: disease-associated sites curated by PhosphoSitePlus

Proteins with sites that go up (8):
- AKT1 (AKT serine/threonine kinase 1): S473 up; PMID 15684384
- PGK1 (phosphoglycerate kinase 1): K323-ac up
- TERT (telomerase reverse transcriptase): T249 up; PMID 35094384
- CD274 (CD274 molecule): Y112 up; PMID 31305264
- UBE2I (ubiquitin conjugating enzyme E2 I): S71 up; PMID 22407595
- MYC (MYC proto-oncogene, bHLH transcription factor): S62 up; PMID 34758313
- IL17RB (interleukin 17 receptor B): Y447 up; PMID 33658352
- STMN2 (stathmin 2): S50 up; PMID 23893240

Proteins with sites that go down (1):
- P68431: K4-m3 down
